Organism: Homo sapiens
Source: KEA3, KinomeScan library
Content: kinases bound by a drug in KINOMEscan assays

Kinases bound (110):
- TAOK3 (TAO kinase 3)
- KC1G2
- CDK7 (cyclin dependent kinase 7)
- CIT (citron rho-interacting serine/threonine kinase)
- RPS6KA3 (ribosomal protein S6 kinase A3)
- NUAK2 (NUAK family kinase 2)
- PAK6 (p21 (RAC1) activated kinase 6)
- PLK1 (polo like kinase 1)
- OSR1 (odd-skipped related transcription factor 1)
- HCK (HCK proto-oncogene, Src family tyrosine kinase)
- FGR (FGR proto-oncogene, Src family tyrosine kinase)
- GRK4 (G protein-coupled receptor kinase 4)
- STK33 (serine/threonine kinase 33)
- MELK (maternal embryonic leucine zipper kinase)
- PGFRB
- CSNK2A2 (casein kinase 2 alpha 2)
- STK26 (serine/threonine kinase 26)
- MAP3K3 (mitogen-activated protein kinase kinase kinase 3)
- CLK1 (CDC like kinase 1)
- RIOK3 (RIO kinase 3)
- KKCC1
- GAK (cyclin G associated kinase)
- CLK3 (CDC like kinase 3)
- MINK1 (misshapen like kinase 1)
- MAP3K7 (mitogen-activated protein kinase kinase kinase 7)
- YES1 (YES proto-oncogene 1, Src family tyrosine kinase)
- SRC (SRC proto-oncogene, non-receptor tyrosine kinase)
- CSNK1D (casein kinase 1 delta)
- RPS6KA6 (ribosomal protein S6 kinase A6)
- JAK2 (Janus kinase 2)
- ULK1 (unc-51 like autophagy activating kinase 1)
- IRAK3 (interleukin 1 receptor associated kinase 3)
- RPS6KA2 (ribosomal protein S6 kinase A2)
- KIT (KIT proto-oncogene, receptor tyrosine kinase)
- STK17B (serine/threonine kinase 17b)
- ROCK1 (Rho associated coiled-coil containing protein kinase 1)
- M4K3
- CAMKK2 (calcium/calmodulin dependent protein kinase kinase 2)
- HIPK1 (homeodomain interacting protein kinase 1)
- PKN1 (protein kinase N1)
- LRRK2 (leucine rich repeat kinase 2)
- MATK (megakaryocyte-associated tyrosine kinase)
- BMP2K (BMP2 inducible kinase)
- FLT3 (fms related receptor tyrosine kinase 3)
- GRK1 (G protein-coupled receptor kinase 1)
- M3K2
- KPCT
- TAOK1 (TAO kinase 1)
- MAP3K9 (mitogen-activated protein kinase kinase kinase 9)
- CLK2 (CDC like kinase 2)
- ULK2 (unc-51 like autophagy activating kinase 2)
- KC1G1
- TNIK (TRAF2 and NCK interacting kinase)
- SLK (STE20 like kinase)
- IRAK1 (interleukin 1 receptor associated kinase 1)
- VRK2 (VRK serine/threonine kinase 2)
- ABL1 (ABL proto-oncogene 1, non-receptor tyrosine kinase)
- HIPK2 (homeodomain interacting protein kinase 2)
- STK24 (serine/threonine kinase 24)
- MERTK (MER proto-oncogene, tyrosine kinase)
- FYN (FYN proto-oncogene, Src family tyrosine kinase)
- BLK (BLK proto-oncogene, Src family tyrosine kinase)
- MKNK1 (MAPK interacting serine/threonine kinase 1)
- HIPK3 (homeodomain interacting protein kinase 3)
- BMPR2 (bone morphogenetic protein receptor type 2)
- DMPK (DM1 protein kinase)
- PHKG2 (phosphorylase kinase catalytic subunit gamma 2)
- IRAK4 (interleukin 1 receptor associated kinase 4)
- DAPK3 (death associated protein kinase 3)
- SBK1 (SH3 domain binding kinase 1)
- STK38L (serine/threonine kinase 38 like)
- CLK4 (CDC like kinase 4)
- SRPK3 (SRSF protein kinase 3)
- DCLK1 (doublecortin like kinase 1)
- RIOK1 (RIO kinase 1)
- MAP3K19 (mitogen-activated protein kinase kinase kinase 19)
- GRK7 (G protein-coupled receptor kinase 7)
- LYN (LYN proto-oncogene, Src family tyrosine kinase)
- CSNK1E (casein kinase 1 epsilon)
- CAMK2A (calcium/calmodulin dependent protein kinase II alpha)
- RPS6KA1 (ribosomal protein S6 kinase A1)
- MAP3K11 (mitogen-activated protein kinase kinase kinase 11)
- CSNK1G3 (casein kinase 1 gamma 3)
- AAK1 (AP2 associated kinase 1)
- PTK2 (protein tyrosine kinase 2)
- NDR1
- NTRK3 (neurotrophic receptor tyrosine kinase 3)
- TXK (TXK tyrosine kinase)
- CDK13 (cyclin dependent kinase 13)
- DYRK1A (dual specificity tyrosine phosphorylation regulated kinase 1A)
- NTRK2 (neurotrophic receptor tyrosine kinase 2)
- ALK (ALK receptor tyrosine kinase)
- DAPK2 (death associated protein kinase 2)
- NTRK1 (neurotrophic receptor tyrosine kinase 1)
- MAP4K2 (mitogen-activated protein kinase kinase kinase kinase 2)
- CSNK1A1L (casein kinase 1 alpha 1 like)
- TYK2 (tyrosine kinase 2)
- DYRK1B (dual specificity tyrosine phosphorylation regulated kinase 1B)
- LCK (LCK proto-oncogene, Src family tyrosine kinase)
- MKNK2 (MAPK interacting serine/threonine kinase 2)
- PAK4 (p21 (RAC1) activated kinase 4)
- ROCK2 (Rho associated coiled-coil containing protein kinase 2)
- CSNK1A1 (casein kinase 1 alpha 1)
- PAK5 (p21 (RAC1) activated kinase 5)
- BTK (Bruton tyrosine kinase)
- TNK2 (tyrosine kinase non receptor 2)
- PIP5K1A (phosphatidylinositol-4-phosphate 5-kinase type 1 alpha)
- DAPK1 (death associated protein kinase 1)
- CDK4 (cyclin dependent kinase 4)
- AXL (AXL receptor tyrosine kinase)

Set: WZ3105
